Organism: Homo sapiens
Source: ChEA3 tissue library, prostate
Content: genes co-expressed with the factor in samples of this tissue

Co-expressed genes (300):
SETD2 CENPC ALMS1 GPATCH2L DMTF1 USP34 ATF7IP PPIP5K2 SOS1 PHC3 TET2 ZNF224 ABI2 INO80D SHPRH THADA B4GALNT2 CPLANE1 BRAF RBM33 ANKRD36 CFLAR POU5F2 ZNF292 MBD5
ZNF37BP ZNF493 EFHC1 MYO9A RBM28 SLF2 TIGD1 REL BLTP1 LRCH3 CC2D2A ZSCAN30 USF3 ZNF333 FER BAZ2B BPTF TBCK LHFPL5 REV3L ZNF33A UBN2 ABCA5 ATXN7 DDHD1
SECISBP2 NIPBL NFIB BRWD3 SMAD2 ARID1B SLMAP ASH1L ERVW-1 CLASP2 N4BP2L2 ALPK1 ATM AC024560.3 NHLRC2 ZNF507 TRIM38 HLA-DQA1 SMG1 NOPCHAP1 SPATA6L ATAD2B EFCAB13 NR2C2 INTS6
CEP68 RGPD5 ZNF141 RICTOR NXNL2 ATXN3 TMEM106B CCDC66 GOLGA2P5 PHACTR2 CARINH RUFY3 FGF13 WDR27 IL6ST RGPD6 PLA2R1 RP11-9J18.1 USP49 CLOCK HOOK3 NKTR PARP8 TEX9 CRYBG3
CARD8 PIKFYVE LPP MPDZ AKR1B15 ZNF587B MTMR10 COA1 ZNF117 AC073333.1 ABCA9 RORA ZNF621 ZNF407 EIF2AK2 ZFP14 ZNF562 TVP23C KMT2A JMJD1C FAM241A CHD9 AHI1 KYNU ZNF37A
CD302 CCSER1 TPH2 RAB3IP ASPA ZBTB20 LRRTM2 FAM120B TAB3 MCM9 GSTO2 CCDC122 ZNF445 DPY19L3 ZNF586 PLEKHA5 DZIP3 CAPS2 RP11-274B21.1 CTD-2554C21.2 ADAM32 FBXL2 AGO3 CCDC125 KLF8
ZNF814 ZNF594 KANSL1 NOTCH2NLA PNISR ZNF483 PTCHD1 ZNF264 BRWD1 PDE6A GPATCH8 INTU SLFN12L NFAT5 TUT4 RPAP2 LONRF2 ZNF704 DDX17 OLA1P3 ZNF233 RALGAPA1 GOLGA8N GOLGA4 TIAM2
ARHGAP15 DYRK1A ITK FRK AL023806.1 SMAD4 MACF1 LRRK1 SHC4 MDM4 CREBRF EFCAB6 DPY19L2P2 RP11-226E21.4 TTC14 AFF1 TTC3 APOL4 UTY ATXN1 AAK1 MYORG IGFL4 HELB C12orf76
MCFD2 FSIP2 TCAF2 AKAP19 RGPD8 BNC2 TSHZ2 PAPPA FBXL20 KLRD1 AC092881.1 KATNAL2 PPP1R9A DOCK5 MED13L ATP9B NPHP3 POLR2J3 CYB5R4 PRDM5 LRCH1 NEDD4 ZNF451 CEP95 CBLB
CFAP44 ZNF667 RUNX1T1 CLEC2D ERV3-1 ACSM2A ZNF280D KAT6A ABCA6 SYTL4 RALGAPB TAS2R30 APOL6 KIAA0825 ZNF506 ZNF519 ARL17B ZNF611 WTIP NPIPB4 GPALPP1 PBX1 TMC2 AC009060.1 LRRN3
MAGI2 CA5B FAM47E RP11-453N18.1 CHD1 SPDYE16 GCC2 RP11-124L9.2 ZNF83 CCDC144A AFDN TYW5 CLN5 DOP1A SH3D19 ZNF26 NPAP1 SLC25A27 ACOT11 ELF2 CDKL5 POGZ ZNF670-ZNF695 ZNF549 LRP2BP
ZNF439 ARIH1 PLAGL1 BCAS3 ATF7IP2 PFN1P2 POC1B WDR19 CECR7 RABGAP1L DMD ZNF417 PHF3 ANKLE1 TET1 ALG11 GADL1 ZNF529 ATXN2 VPS13C RP11-455G16.1 PAPOLG RP11-437B10.1 ITGA1 TMEM212

Transcription factor: ZKSCAN8 (zinc finger with KRAB and SCAN domains 8)
